Organism: Homo sapiens
Source: ChEA3 tissue library, colon
Content: genes co-expressed with the factor in samples of this tissue

Co-expressed genes (300):
FAM76B, SNX11, NRBF2, MEGF9, ROPN1L, CCDC82, VSTM1, MAP3K3, NATD1, ATP6V1B2, ITGAM, CDKN2D, SLC46A2, SDCBP, PIK3CD, LRRK2, GLT1D1, CIRSR, OSCAR, CREB5, RASGRP4, MAK, RAB37, SLC12A6, PPM1M,
COTL1, INPP4A, BCL6, TRDV1, SEMA4D, FMNL1, CXorf65, SSH2, TCF7, STK4, PPP1R21, ABCA7, TMEM71, C11orf21, HMGB3P32, NCF2, MYO1F, TLR5, MTF1, RMC1, CD40LG, SAMHD1, TRDC, PRKCB, AGTPBP1,
RGL4, TREML2, RASA3, VAV1, FGR, ZNF182, MNDA, RIPOR2, CBL, CAMK4, ZNF467, STIMATE-MUSTN1, S1PR4, CEBPE, ZNF815P, ZNF143, CLEC12A, PHOSPHO1, STK17A, ADAM8, IL6R, FYB1, GRK6, P2RY13, ARRB2,
HCN2, LILRA2, NOD2, MSL3, NFAM1, PRAM1, RP11-327P2.7, NCF1B, PIP4K2A, C19orf38, LAT2, SELL, TLR8, OR52K3P, SLC25A44, FUT7, FBXO11, TNFRSF1B, TXK, DOCK11, TLR6, CMTM2, CMTM5, SIGLEC5, OSBPL11,
LILRB3, RIGI, CHST11, PIK3R5, KCNAB2, SKAP1, MOB3A, CXCR1, PPP4R1L, ZDHHC18, CXCR2, VSIR, CPPED1, WDR26, GPSM3, GCA, USP15, TRAT1, HCK, NRGN, LILRA6, APBB1IP, HRH2, ACAP2, EVI2B,
LILRA1, RPL7AP64, ITGAX, OPRL1, CLEC2D, LCP1, WWC3, RASGRP2, PEX3, XPO6, FO538757.2, PLCB2, TNFRSF8, CDH23, AGO4, LTB, SIRPB1, NLRC4, NFE2, HAL, CSF3R, AGER, DPEP2, MARF1, EVI2A,
GAB3, CORO1A, ATG2A, ABTB1, ATG16L2, RGS18, LYST, FGD3, OSGIN2, FPR1, OLIG1, PSTPIP1, TNFAIP2, JARID2, LRRC25, JAML, SLC22A4, BCL11B, RP4-669L17.8, STK10, TBL1X, ELMO2, PREX1, LILRB2, ARHGAP30,
UBLCP1, RIN3, TUBB1, SPI1, CX3CR1, RNF20, FOLR3, WDR47, ALOX5, PHF21A, PABPN1L, MMP25, CTR9, ARHGAP45, C16orf54, FRAT1, PTPN12, NME8, MAP3K7CL, SIRPB2, IL15, SOFU1, THEMIS2, CLK4, PLEKHO2,
DENND5A, HK3, TNFRSF10C, LRCH4, LY6G6F, SIGLEC9, NCF1C, CLEC7A, RP11-686D22.10, RGS19, RP11-321E2.5, FBXL5, ARHGAP25, VNN2, TOX4, JAKMIP1, TTC21A, FAM157A, KLHL2, TSPAN32, GPR27, FCN1, NDEL1, BIN2, LLNLF-173C4.1,
TRAFD1, ARHGDIB, SAP25, ADGRG3, PILRA, SH2D1B, SEPTIN6, WAS, NDRG3, TESK2, PTPRC, RNF166, ADGRE3, HLA-W, RELL2, CD300LB, KRABD4, TRGC1, VPS26A, CEP85L, CYFIP2, CLEC4A, IPCEF1, TCEA1P1, FCHSD2,
RP11-1094M14.8, ARMH1, GATA3, ANKRD13A, RP4-576H24.2, GCH1, CYLD, ITGB2, ICAM3, METTL4, SLC25A37, MAPK14, TBC1D10C, S1PR5, CCR3, BICDL1, PANX2, CALCOCO1, KLRF1, ULBP2, CCR9, PSTPIP2, SLC11A1, STX16-NPEPL1, KLRC4-KLRK1,
GPATCH11, CCDC154, TRBV7-9, ANKRD42, ADGRE5, FKBP15, CLEC12B, CFP, ALPL, PYHIN1, SCN4A, TRBV4-1, PHTF2, LOXHD1, FCGR3A, IKZF1, HLA-E, NLRP1, DENND3, PXK, LILRA5, CDC42SE1, RASGRP1, AC004951.5, PLXNC1

Transcription factor: ARNTL (basic helix-loop-helix ARNT like 1)
